# (S)-2-hydroxyglutarate dehydrogenase activity

Organism: Candida albicans SC5314
Source: Gene Ontology annotations
Aspect: molecular function
Evidence codes: IBA biological aspect of ancestor

Catalysis of the reaction: (S)-2-hydroxyglutarate + acceptor = 2-oxoglutarate + reduced acceptor.

Genes annotated directly (1):
- CAALFM_C106720CA (uncharacterized protein): enables, IBA

Identifier: GO:0047545
Parent terms: is a oxidoreductase activity, acting on CH-OH group of donors
